# DMS-273

Organism: Homo sapiens
Source: Harmonizome dataset COSMIC Cell Line Gene CNV Profiles
Set type: cell line
Association: gene-cell line associations by copy number variation of gene across cell lines
Measurement: copy number variation by microarray

disease: carcinoma, small cell (Cell Line Ontology, CLO_0002797)

High copy number (84):
- FHL3 (four and a half LIM domains 3)
- MIR3659 (microRNA 3659)
- POU3F1 (POU class 3 homeobox 1)
- UTP11 (UTP11 small subunit processome component)
- RRAGC (Ras related GTP binding C)
- NDUFS5 (NADH:ubiquinone oxidoreductase subunit S5)
- GJA9 (gap junction protein alpha 9)
- MYCBP (MYC binding protein)
- GJA9-MYCBP (GJA9-MYCBP readthrough)
- AKIRIN1 (akirin 1)
- RHBDL2 (rhomboid like 2)
- MIR30E (microRNA 30e)
- MIR30C1 (microRNA 30c-1)
- SLFNL1-AS1 (SLFNL1 antisense RNA 1)
- SLFNL1 (schlafen like 1)
- SCMH1 (Scm polycomb group protein homolog 1)
- CTPS1 (CTP synthase 1)
- RIMS3 (regulating synaptic membrane exocytosis 3)
- KCNQ4 (potassium voltage-gated channel subfamily Q member 4)
- MACF1 (microtubule actin crosslinking factor 1)
- CITED4 (Cbp/p300 interacting transactivator with ED-rich tail 4)
- NFYC (nuclear transcription factor Y subunit gamma)
- PPIEL (peptidylprolyl isomerase E like (pseudogene))
- ZNF684 (zinc finger protein 684)
- ZFP69 (ZFP69 zinc finger protein)
- SNORA55 (small nucleolar RNA, H/ACA box 55)
- ZFP69B (ZFP69 zinc finger protein B)
- PABPC4 (poly(A) binding protein cytoplasmic 4)
- EXO5 (exonuclease 5)
- COL9A2 (collagen type IX alpha 2 chain)
- HEYL (hes related family bHLH transcription factor with YRPW motif like)
- SMAP2 (small ArfGAP2)
- PPT1 (palmitoyl-protein thioesterase 1)
- BMP8A (bone morphogenetic protein 8a)
- ZMPSTE24 (zinc metallopeptidase STE24)
- NT5C1A (5'-nucleotidase, cytosolic IA)
- TMCO2 (transmembrane and coiled-coil domains 2)
- HPCAL4 (hippocalcin like 4)
- RLF (RLF zinc finger)
- CAP1 (cyclase associated actin cytoskeleton regulatory protein 1)
- MFSD2A (MFSD2 lysolipid transporter A, lysophospholipid)
- SCNM1 (sodium channel modifier 1)
- PPIE (peptidylprolyl isomerase E)
- LYSMD1 (LysM domain containing 1)
- TIPE2 (TNF alpha induced protein 8 like 2)
- RFX5 (regulatory factor X5)
- BMP8B (bone morphogenetic protein 8b)
- SELENBP1 (selenium binding protein 1)
- OXCT2 (3-oxoacid CoA-transferase 2)
- TNFAIP8L2-SCNM1 (TNFAIP8L2-SCNM1 readthrough)
- CERS2 (ceramide synthase 2)
- PSMD4 (proteasome 26S subunit ubiquitin receptor, non-ATPase 4)
- PI4KB (phosphatidylinositol 4-kinase beta)
- TRIT1 (tRNA isopentenyltransferase 1)
- PSMB4 (proteasome 20S subunit beta 4)
- SETDB1 (SET domain bifurcated histone lysine methyltransferase 1)
- POGZ (pogo transposable element derived with ZNF domain)
- PIP5K1A (phosphatidylinositol-4-phosphate 5-kinase type 1 alpha)
- ZNF687 (zinc finger protein 687)
- TMOD4 (tropomodulin 4)
- VPS72 (vacuolar protein sorting 72 homolog)
- C1orf56 (chromosome 1 open reading frame 56)
- GABPB2 (GA binding protein transcription factor subunit beta 2)
- CDC42SE1 (CDC42 small effector 1)
- MLLT11 (MLLT11 transcription factor 7 cofactor)
- SEMA6C (semaphorin 6C)
- ANXA9 (annexin A9)
- BNIPL (BCL2 interacting protein like)
- PRUNE1 (prune exopolyphosphatase 1)
- MINDY1 (MINDY lysine 48 deubiquitinase 1)
- RPRD2 (regulation of nuclear pre-mRNA domain containing 2)
- ARNT (aryl hydrocarbon receptor nuclear translocator)
- HORMAD1 (HORMA domain containing 1)
- FALEC (focally amplified lncRNA regulator of ECM1)
- CTSK (cathepsin K)
- ENSA (endosulfine alpha)
- CTSS (cathepsin S)
- TARS2 (threonyl-tRNA synthetase 2, mitochondrial)
- ECM1 (extracellular matrix protein 1)
- GOLPH3L (golgi phosphoprotein 3 like)
- ZFPM2 (zinc finger protein, FOG family member 2)
- MCL1 (MCL1 apoptosis regulator, BCL2 family member)
- ADAMTSL4 (ADAMTS like 4)
- MIR4257 (microRNA 4257)

Low copy number (7):
GOLGA8T, ULK4P3, LRRC37A4P, CHRFAM7A, LINC02249, LRRC37A3, ARL17A
